Gene list: Megaloblastic anemia
Species: Homo sapiens
Database: Enrichr library Jensen DISEASES
Set type: genes associated with a disease
Resource: http://diseases.jensenlab.org/

Genes (20):
MT-TY MT-TE JCHAIN AICDA CD40 PIGR LYG1 MT-TT 5S MTHFD1 45S SLC19A3 LMBRD1 MT-TH DUSP5 FCGRT CD320 FCRLA NIFK POLR2B
